CIB1 (Homo sapiens): relations recorded in MSigDB transcription factor motif sets

CIB1 has its expression controlled by ETS2; GABPA; GABPB2; SP1; TFAP2A; TFAP2C.